Set: protein localization to cilium
Species: Homo sapiens
Database: Harmonizome dataset GO Biological Process Annotations 2025
Description: A process in which a protein is transported to, or maintained in, a location within a cilium. (Gene Ontology, GO_0061512)
Link: http://amigo.geneontology.org/amigo/term/GO:0061512
Set type: biological process
Association: gene-biological process associations from curated gene annotations
Measurement: association by literature curation

Genes (47):
MICALL1, CFAP58, TCTN1, RAB11A, TTC21A, RAB3IP, BBS4, NPHP4, TULP1, ROPN1B, TCTN2, TMEM107, ARL3, MAPK15, IFT20, RAB11FIP3, DNAAF11, SNX10, FSIP2, TTC21B, BBS1, ROPN1, IFT140, RAB8A, ATP6V1D,
INVS, CSNK1D, WDR35, RAB29, ODAD4, ASAP1, FAM149B1, EHD1, TUB, TULP3, TULP2, CC2D2B, RABEP1, ARL6, ZNF423, DNAH11, CC2D2A, CEP78, IFT122, WDR19, IFT56, BBS9
